# Lymphangioleiomyomatosis

Organism: Homo sapiens
Source: Enrichr library Rare Diseases GeneRIF Gene Lists
Set type: genes associated with a disease
Resource: https://www.ncbi.nlm.nih.gov/gene/about-generif

Genes (48):
- CD44 (CD44 molecule (IN blood group))
- CTNNB1 (catenin beta 1)
- PLK1 (polo like kinase 1)
- TSC2 (TSC complex subunit 2)
- PDPN (podoplanin)
- EGFR (epidermal growth factor receptor)
- VEGFD (vascular endothelial growth factor D)
- IRF7 (interferon regulatory factor 7)
- TFE3 (transcription factor binding to IGHM enhancer 3)
- ART1 (ADP-ribosyltransferase 1)
- CDKN1B (cyclin dependent kinase inhibitor 1B)
- HMGA2 (high mobility group AT-hook 2)
- CTSK (cathepsin K)
- SYK (spleen associated tyrosine kinase)
- IL13 (interleukin 13)
- MMP9 (matrix metallopeptidase 9)
- SRF (serum response factor)
- TIMP3 (TIMP metallopeptidase inhibitor 3)
- TACC3 (transforming acidic coiled-coil containing protein 3)
- LGALS3 (galectin 3)
- DDR2 (discoidin domain receptor tyrosine kinase 2)
- CCL2 (C-C motif chemokine ligand 2)
- DDR1 (discoidin domain receptor tyrosine kinase 1)
- CXCR4 (C-X-C motif chemokine receptor 4)
- ACE (angiotensin I converting enzyme)
- GPNMB (glycoprotein nmb)
- MAPKAP1 (MAPK associated protein 1)
- IGFBP2 (insulin like growth factor binding protein 2)
- PTGER3 (prostaglandin E receptor 3)
- MMP2 (matrix metallopeptidase 2)
- IGF2 (insulin like growth factor 2)
- MTOR (mechanistic target of rapamycin kinase)
- PGR (progesterone receptor)
- BSG (basigin (Ok blood group))
- CRYAB (crystallin alpha B)
- NOTCH1 (notch receptor 1)
- MAPK1 (mitogen-activated protein kinase 1)
- ESR1 (estrogen receptor 1)
- PLA2G2A (phospholipase A2 group IIA)
- JAG1 (jagged canonical Notch ligand 1)
- TSC1 (TSC complex subunit 1)
- TP63 (tumor protein p63)
- STAT3 (signal transducer and activator of transcription 3)
- RHEB (Ras homolog, mTORC1 binding)
- PARP1 (poly(ADP-ribose) polymerase 1)
- TNFRSF11B (TNF receptor superfamily member 11b)
- CXCL12 (C-X-C motif chemokine ligand 12)
- VEGFC (vascular endothelial growth factor C)
